Organism: Schizosaccharomyces pombe
Source: Gene Ontology annotations
Aspect: molecular function
Evidence codes: IEA electronic annotation

Genes annotated directly (1):
- fas1 (fatty acid synthase beta subunit Fas1): enables, IEA

GO term: fatty acyl-[ACP] hydrolase activity
Catalysis of the reaction: a fatty acyl-[ACP] + H2O = a fatty acid + H+ + holo-[acyl-carrier protein].
Identifier: GO:0016297
Synonyms: acyl-[acyl-carrier protein] hydrolase activity; acyl-[acyl-carrier-protein] hydrolase activity; acyl-ACP hydrolase activity; acyl-ACP thioesterase activity
Parent terms: is a thiolester hydrolase activity
